# Myosin light chains (MYL)

Organism: Homo sapiens
Source: HGNC gene groups

Myosin light chains are distinct and have their own properties, distinct from the heavy chains. They are not considered 'myosins' but are components of the macromolecular complexes that make up the functional myosin enzymes. References: PMID:26155737.

Myosin light chains, class 1 (5):
MYL1 MYL3 MYL4 MYL6 MYL6B

Myosin light chains, class 2 (8):
MYL10 MYL11 MYL12A MYL12B MYL2 MYL5 MYL7 MYL9

Identifier: HGNC group 657
Parent terms: subgroup of Myosin chains
Child terms with annotated genes: Myosin light chains, class 1 (5); Myosin light chains, class 2 (8)
